Organism: Homo sapiens
Source: Probes & Drugs

Targets (12):
- PKN1 (protein kinase N1): inhibitor; biochemical pActivity 6.08
- STK26 (serine/threonine kinase 26): inhibitor; biochemical pActivity 5.71
- PRKG1 (protein kinase cGMP-dependent 1): inhibitor; biochemical pActivity 7.87
- CDC42BPG (CDC42 binding protein kinase gamma): inhibitor; biochemical pActivity 5.87
- ROCK1 (Rho associated coiled-coil containing protein kinase 1): inhibitor; biochemical pActivity 7.37
- CDC42BPB (CDC42 binding protein kinase beta): inhibitor; biochemical pActivity 5.88
- PRKACB (protein kinase cAMP-activated catalytic subunit beta): inhibitor; biochemical pActivity 6.99
- AKT1 (AKT serine/threonine kinase 1): biochemical pActivity 8.0
- PRKX (protein kinase cAMP-dependent X-linked catalytic subunit): inhibitor; biochemical pActivity 5.96
- AURKB (aurora kinase B): inhibitor; biochemical pActivity 6.02
- PRKACA (protein kinase cAMP-activated catalytic subunit alpha): inhibitor; biochemical pActivity 7.15
- ROCK2 (Rho associated coiled-coil containing protein kinase 2): inhibitor; biochemical pActivity 7.32

Compound: GSK1383281A
